Organism: Saccharomyces cerevisiae
Source: YeastEnrichr library GO Cellular Component 2018
Set type: genes annotated to a Gene Ontology cellular component

Genes (12):
- BRE2 (Bre2p)
- ECM5 (Ecm5p)
- GIS1 (histone demethylase GIS1)
- JHD2 (histone demethylase)
- RPH1 (Rph1p)
- SDC1 (Sdc1p)
- SET1 (histone methyltransferase SET1)
- SHG1 (Shg1p)
- SPP1 (Spp1p)
- SWD1 (COMPASS subunit protein SWD1)
- SWD2 (WD-repeat containing protein SWD2)
- SWD3 (Swd3p)

Gene set: histone methyltransferase complex (GO:0035097)
